LINC02872 (Homo sapiens): relations recorded in MSigDB transcription factor motif sets

LINC02872 has its expression controlled by GATA1; GATA3; REPIN1.